PD-158473
Homo sapiens, Probes & Drugs

Targets (7):
- GRIN1 (glutamate ionotropic receptor NMDA type subunit 1): biochemical pActivity 7.56
- GRIN2A (glutamate ionotropic receptor NMDA type subunit 2A): biochemical pActivity 7.56
- GRIN2B (glutamate ionotropic receptor NMDA type subunit 2B): biochemical pActivity 7.56
- GRIN2C (glutamate ionotropic receptor NMDA type subunit 2C): biochemical pActivity 7.56
- GRIN2D (glutamate ionotropic receptor NMDA type subunit 2D): biochemical pActivity 7.56
- GRIN3A (glutamate ionotropic receptor NMDA type subunit 3A): biochemical pActivity 7.56
- GRIN3B (glutamate ionotropic receptor NMDA type subunit 3B): biochemical pActivity 7.56
